SULT1A1 (Homo sapiens): relations recorded in curated interaction databases

SULT1A1 interacts with AHCYL1 (BioGRID) [PMID 22939629]; ATP6V1B2 (BioGRID) [PMID 22939629]; AUH (BioGRID) [PMID 35831314]; BAP1 (BioGRID) [PMID 35446349]; CDC42 (BioGRID) [PMID 31871319]; COIL (BioGRID) [PMID 34079125]; COMMD4 (BioGRID) [PMID 26344197]; DVL2 (BioGRID) [PMID 34299191]; EGFR (BioGRID) [PMID 24797263]; FOXR1 (IntAct/BioGRID) [PMID 26186194, 28514442, 33961781]; HNF4A (BIND) [PMID 14988562]; PFKM (BioGRID) [PMID 35831314]; PGAM2 (BioGRID) [PMID 33961781]; PLEKHA4 (BioGRID) [PMID 31091453]; PLOD1 (BioGRID) [PMID 35831314]; PPM1G (BioGRID) [PMID 22939629]; PRKN (BioGRID) [PMID 35256949]; PTGES3 (BioGRID) [PMID 22939629]; RAF1 (BioGRID) [PMID 36244648]; RCN1 (BioGRID) [PMID 22939629]; RHOA (BioGRID) [PMID 31871319]; RHOC (BioGRID) [PMID 31871319]; RHOD (BioGRID) [PMID 31871319]; RHOG (BioGRID) [PMID 31871319]; RND3 (BioGRID) [PMID 31871319].
SULT1A1 interacts with SMARCAL1 (BioGRID) [PMID 22939629]; SMN1 (IntAct) [PMID 21900206]; SMN2 (IntAct) [PMID 21900206]; SNCG (BioGRID) [PMID 22939629]; SRXN1 (BioGRID) [PMID 22939629]; STAM (BioGRID) [PMID 22939629]; STAP1 (IntAct/BioGRID) [PMID 26186194, 28514442, 33961781]; STK4 (IntAct) [PMID 23386615]; STMN2 (BioGRID) [PMID 22939629]; STUB1 (BioGRID) [PMID 22939629]; SULT1A2 (IntAct/BioGRID) [PMID 26186194, 28514442, 33961781]; SULT1A3 (IntAct/BioGRID) [PMID 26186194, 28514442, 33961781]; SULT1A4 (IntAct/BioGRID) [PMID 26186194, 28514442, 33961781]; SULT1C2 (IntAct/BioGRID) [PMID 26186194, 28514442, 33961781]; SULT1C3 (BioGRID) [PMID 33961781]; SULT2B1 (IntAct/BioGRID) [PMID 25416956, 25910212, 31515488, 33961781]; SULT4A1 (IntAct/BioGRID) [PMID 28514442, 33961781]; SUMO1 (BioGRID) [PMID 22939629]; THADA (BioGRID) [PMID 22939629]; TK1 (IntAct) [PMID 21900206]; TMOD3 (BioGRID) [PMID 22939629]; TOM1L2 (BioGRID) [PMID 22939629]; TPM1 (BioGRID) [PMID 22939629]; TPM2 (BioGRID) [PMID 22939629]; TPM4 (BioGRID) [PMID 22939629].
SULT1A1 interacts with TRIP6 (BioGRID) [PMID 22939629]; TTC1 (BioGRID) [PMID 22939629]; TUBB6 (BioGRID) [PMID 22939629]; UBA2 (BioGRID) [PMID 22939629]; UBE2A (BioGRID) [PMID 22939629]; UBE2B (BioGRID) [PMID 22939629]; UBE4B (BioGRID) [PMID 22939629]; UBXN1 (BioGRID) [PMID 22939629]; UBXN7 (BioGRID) [PMID 22939629]; UCHL3 (BioGRID) [PMID 22939629]; USP34 (BioGRID) [PMID 22939629]; YAP1 (BioGRID) [PMID 22939629]; ZFYVE19 (BioGRID) [PMID 22939629]; ZNRD2 (BioGRID) [PMID 22939629]; ZPR1 (BioGRID) [PMID 22939629]; ZRANB1 (BioGRID) [PMID 35944360]; ZRANB2 (BioGRID) [PMID 22939629].